# P450-containing electron transport chain

Organism: Dictyostelium discoideum
Source: Gene Ontology annotations
Aspect: biological process
Evidence codes: IEA electronic annotation

A electron transport chain in which one or more electron carriers operate to transfer electrons from donors to a cytochrome P450 protein or domain. Electron carriers operating in this chain include FAD-containing flavoproteins or domains, FMN domains, ferredoxins and cytochrome b5. The reduced cytochrome P450 functions as the terminal oxidase and participates in a wide range of biochemical pathways.

Genes annotated directly (1):
- DDB_G0267486 (hypothetical protein): involved in, IEA

Identifier: GO:0140647
Parent terms: is a electron transport chain
